# Late-onset retinal degeneration ORPHA:67042

Organism: Homo sapiens
Source: Enrichr library Orphanet Augmented 2021
Set type: genes associated with a disease
Resource: http://www.orphadata.org/

Genes (101):
ADAM33 ADAMTSL1 ADGRF5 ADGRL4 AEBP1 ANGPTL2 AQP1 BGN C11orf96 C1QTNF5 C1R C1S CCN2 CCN4 CDC42EP5 CDH11 CLEC14A COL14A1 COL16A1 COL1A1 COL1A2 COL3A1 COL4A1 COL4A2 COL5A2
COL6A1 COX7A1 CRYAB CXCL12 CYGB DCN DDR2 DENND2B DKK3 DPT EDNRA EFEMP1 EFEMP2 EFS ELN FBN1 FBXL7 FIBIN FMOD FN1 FNDC1 FNDC4 FRZB FSTL1 GJA1
HSPB2 HSPB6 HTRA1 IGFBP5 IGFBP7 ISLR KDR LAMA2 LAMA4 LDB2 LMOD1 LUM MEDAG MFAP4 MMP2 MRGPRF MXRA5 NFATC4 OLFML3 PAMR1 PARVA PCDH18 PDGFRA PDGFRB PHLDB1
PLPP3 PLSCR4 PODN POSTN PRRX1 PTN RAMP2 RARRES2 RASL12 RHOJ ROBO4 SLC2A10 SOD3 SPARC SRPX2 SULF1 TCEAL7 TEK THBS2 THY1 TIMP3 TMEM47 TMEM98 TNS2 TSPAN11
VCAM1
